# Myoepithelial cell, Salivary gland, Salivary Gland Tumor

Organism: Homo sapiens
Source: CellMarker 2.0
Tissue: Salivary gland
Condition: Salivary Gland Tumor

Marker genes (1):
- Podoplanin: experiment (PMID 23262786)

Cell Ontology: CL:0000185
Papers: Podoplanin is a novel myoepithelial cell marker in pleomorphic adenoma and other salivary gland tumors with myoepithelial differentiation. Virchows Archiv : an international journal of pathology 2012 (PMID 23262786)
